common atrial chamber left part cardiac muscle
Mus musculus, Alliance of Genome Resources curated wild-type expression

Identifier: EMAPA:16819
Parent terms: part of common atrial chamber cardiac muscle; part of common atrial chamber left part
Aspect: anatomical structure

Genes expressed here (2):
- Cybb (cytochrome b-245, beta polypeptide): (TS17, immunohistochemistry) PMID:32655758
- Smpx (small muscle protein, X-linked): (TS17, RNA in situ) PMID:10882515
